GO term: negative regulation of cell-cell adhesion mediated by integrin
Species: Canis lupus familiaris
Database: Gene Ontology annotations
Description: Any process that stops, prevents, or reduces the frequency, rate, or extent of cell-cell adhesion mediated by integrin.
Identifier: GO:0033633
Synonyms: negative regulation of cell-cell adhesion mediated by integrin complex
Parent terms: is a negative regulation of cell-cell adhesion; is a negative regulation of cell adhesion mediated by integrin; is a regulation of cell-cell adhesion mediated by integrin
Regulates: negatively regulates cell-cell adhesion mediated by integrin
Aspect: biological process
Evidence codes: IEA electronic annotation

Genes annotated directly (1):
- WNK1 (WNK lysine deficient protein kinase 1): involved in, IEA
